# nonphotosensitive trichothiodystrophy 8

Organism: Homo sapiens
Source: Rat Genome Database disease ontology annotations
Evidence codes: IAGP association of genotype and phenotype

A nonphotosensitive trichothiodystrophy that is characterized by brittle hair and nails and scaly skin, accompanied by failure to thrive, microcephaly, and neuromotor developmental delay that has material basis in compound heterozygous mutation in the AARS1 gene on chromosome 16q22.

Genes annotated directly (1):
- AARS1 (alanyl-tRNA synthetase 1): IAGP from ClinVar; IAGP from OMIM; IAGP from ClinVar PMID:25741868; 1 more

Identifier: DOID:0061023
Synonyms: TTD8
Parent terms: is a autosomal recessive disease; is a nonphotosensitive trichothiodystrophy
